GARP complex
Sus scrofa, Gene Ontology annotations

A quatrefoil tethering complex required for retrograde traffic from the early endosome back to the late Golgi and biogenesis of cytoplasmic vesicles.

Identifier: GO:0000938
Synonyms: Golgi associated retrograde protein complex; VFT tethering complex; Vps fifty three tethering complex
Parent terms: is a vesicle tethering complex; part of Golgi apparatus; part of cytoplasmic vesicle
Aspect: cellular component
Evidence codes: IBA biological aspect of ancestor; IEA electronic annotation

Genes annotated directly (5):
- EIPR1 (EARP complex and GARP complex interacting protein 1): colocalizes with, IEA
- VPS51 (VPS51 subunit of GARP complex): part of, IBA; IEA
- VPS52 (VPS52 subunit of GARP complex): part of, IBA; IEA
- VPS53 (VPS53 subunit of GARP complex): part of, IEA; IBA
- VPS54 (VPS54 subunit of GARP complex): part of, IEA; IBA
